Organism: Mus musculus
Source: miEAA, miRPathDB GO Molecular function mature

microRNAs (1):
mmu-miR-210-3p

microRNA set: bHLH transcription factor binding
